Set: HMO1
Organism: Saccharomyces cerevisiae
Source: YeastEnrichr library PPI Hubs BioGRID 2018
Set type: interaction partners of the named gene

Genes (112):
- SMT3 (SUMO family protein SMT3)
- YRM1 (Yrm1p)
- ISW1 (chromatin-remodeling ATPase ISW1)
- PDR11 (ATP-binding cassette multidrug transporter PDR11)
- RSC3 (Rsc3p)
- RPA135 (DNA-directed RNA polymerase I core subunit RPA135)
- LYS20 (homocitrate synthase LYS20)
- IOC3 (Ioc3p)
- MCD1 (kleisin alpha)
- TAF1 (histone acetyltransferase)
- SIN3 (transcriptional regulator SIN3)
- SLF1 (Slf1p)
- ENP1 (snoRNA-binding rRNA-processing protein ENP1)
- SAM50 (SAM complex subunit SAM50)
- RPC82 (DNA-directed RNA polymerase III subunit C82)
- SMC3 (cohesin subunit SMC3)
- UBC
- RFC1 (replication factor C subunit 1)
- ORC1 (origin recognition complex subunit 1)
- RPL20A (60S ribosomal protein eL20 RPL20A)
- DPB2 (DNA polymerase epsilon noncatalytic subunit)
- ORC6 (origin recognition complex subunit 6)
- HSE1 (ESCRT-0 subunit protein HSE1)
- MSC7 (meiotic recombination directing protein)
- PRP11 (spliceosome assembly protein PRP11)
- EGD2 (Egd2p)
- MMS22 (Mms22p)
- YRA1 (RNA-binding protein YRA1)
- GIS2 (mRNA-binding translational activator GIS2)
- HHF2 (histone H4)
- HTA2 (histone H2A)
- NOP6 (Nop6p)
- MCM10 (Mcm10p)
- RIE1 (Rie1p)
- HHT2 (histone H3)
- ERV25 (Erv25p)
- RRP5 (Rrp5p)
- MOT1 (DNA-binding ATPase)
- TFC6 (transcription factor TFIIIC subunit TFC6)
- IFA38 (ketoreductase)
- FHL1 (Fhl1p)
- HMO1 (Hmo1p)
- EMP24 (Emp24p)
- NHP2 (snoRNA-binding protein NHP2)
- PDE2 (3',5'-cyclic-nucleotide phosphodiesterase PDE2)
- ORC2 (origin recognition complex subunit 2)
- HPA2 (histone acetyltransferase)
- FPR1 (peptidylprolyl isomerase FPR1)
- ERP2 (Erp2p)
- SGV1 (cyclin-dependent serine/threonine protein kinase SGV1)
- RAD53 (serine/threonine/tyrosine protein kinase RAD53)
- PMT1 (dolichyl-phosphate-mannose-protein mannosyltransferase PMT1)
- NAB2 (mRNA-binding protein NAB2)
- SIP5 (Sip5p)
- SWC7 (Swc7p)
- YML131W (uncharacterized protein)
- HTZ1 (histone H2AZ)
- VPS1 (dynamin-like GTPase VPS1)
- SRP1 (karyopherin alpha)
- UBC9 (E2 SUMO-conjugating protein UBC9)
- HCA4 (RNA-dependent ATPase HCA4)
- EPL1 (Epl1p)
- TEM1 (Ras family GTPase TEM1)
- ELG1 (Elg1p)
- ULP2 (SUMO protease ULP2)
- SSB1 (Hsp70 family ATPase SSB1)
- SLX8 (SUMO-targeted ubiquitin ligase complex subunit SLX8)
- CMR1 (Cmr1p)
- PBP2 (telomere maintenance protein PBP2)
- MPT5 (Mpt5p)
- HHF1 (histone H4)
- RPS17A (40S ribosomal protein eS17 RPS17A)
- SDO1 (guanine nucleotide exchange factor SDO1)
- SSB2 (Hsp70 family ATPase SSB2)
- RSC8 (Rsc8p)
- BRE5 (Bre5p)
- DHH1 (DExD/H-box ATP-dependent RNA helicase DHH1)
- BUD20 (Bud20p)
- SAW1 (DNA-binding protein SAW1)
- RAD51 (recombinase RAD51)
- CST6 (Cst6p)
- LSG1 (ribosome biogenesis GTPase LSG1)
- MIG1 (transcription factor MIG1)
- SEC28 (coatomer subunit epsilon)
- SBP1 (Sbp1p)
- GCN2 (serine/threonine-protein kinase GCN2)
- RVB1 (RuvB family ATP-dependent DNA helicase pontin)
- YCR043C (uncharacterized protein)
- CRN1 (coronin)
- SRP40 (Srp40p)
- HHT1 (histone H3)
- RFA1 (replication factor A subunit protein RFA1)
- VAM6 (Vam6p)
- DSN1 (MIND complex subunit DSN1)
- RPF2 (rRNA-binding ribosome biosynthesis protein RPF2)
- HMT1 (protein-arginine omega-N methyltransferase HMT1)
- C19orf57
- PDP3 (Pdp3p)
- SPT15 (TATA-binding protein)
- NET1 (Net1p)
- RPP0 (60S ribosomal protein uL10 RPP0)
- PKR1 (Pkr1p)
- TAF11 (TATA-binding protein-associated factor TAF11)
- NGG1 (histone acetyltransferase NGG1)
- MSN5 (karyopherin MSN5)
- HEM13 (coproporphyrinogen oxidase)
- IOC4 (Ioc4p)
- SIR3 (chromatin-silencing protein SIR3)
- RTT102 (Rtt102p)
- YTA7 (chromatin segregase YTA7)
- MSS51 (Mss51p)
- UTP22 (rRNA-processing protein UTP22)
